microRNA set: Highly expressed in Chondrocyte
Species: Rattus norvegicus
Database: miEAA, Cellular miRNAome Highly expressed mature

microRNAs (13):
rno-miR-148a-3p, rno-miR-27a-3p, rno-miR-127-3p, rno-miR-22-3p, rno-miR-100-5p, rno-miR-21-5p, rno-miR-125b-5p, rno-miR-143-3p, rno-let-7c-5p, rno-miR-10b-5p, rno-miR-140-3p, rno-miR-222-3p, rno-miR-191a-5p
